Organism: Homo sapiens
Source: Harmonizome dataset DISEASES Text-mining Gene-Disease Association Evidence Scores
Set type: disease
Association: gene-disease associations from automated text-mining of biomedical literature
Measurement: association by text-mining

Genes (90):
- SERPINH1 (serpin family H member 1)
- AFP (alpha fetoprotein)
- SRPX2 (sushi repeat containing protein X-linked 2)
- HHLA1 (HHLA1 neighbor of OC90)
- SPAG5 (sperm associated antigen 5)
- PKHD1 (PKHD1 ciliary IPT domain containing fibrocystin/polyductin)
- ACE (angiotensin I converting enzyme)
- AQP8 (aquaporin 8)
- AQP3 (aquaporin 3 (Gill blood group))
- TMEM245 (transmembrane protein 245)
- ALG8 (ALG8 alpha-1,3-glucosyltransferase)
- AGT (angiotensinogen)
- ENTREP3 (endosomal transmembrane epsin interactor 3)
- OR4F29 (olfactory receptor family 4 subfamily F member 29)
- PAPPA (pappalysin 1)
- AQP11 (aquaporin 11)
- BCAS3 (BCAS3 microtubule associated cell migration factor)
- TMEM216 (transmembrane protein 216)
- CHRNG (cholinergic receptor nicotinic gamma subunit)
- PTER (phosphotriesterase related)
- FGR (FGR proto-oncogene, Src family tyrosine kinase)
- TBX4 (T-box transcription factor 4)
- TMEM70 (transmembrane protein 70)
- MSI2 (musashi RNA binding protein 2)
- REN (renin)
- CSH1 (chorionic somatomammotropin hormone 1)
- CSH2 (chorionic somatomammotropin hormone 2)
- MKS1 (MKS transition zone complex subunit 1)
- GLE1 (GLE1 RNA export mediator)
- TMEM67 (transmembrane protein 67)
- DHCR7 (7-dehydrocholesterol reductase)
- AQP9 (aquaporin 9)
- GLS2 (glutaminase 2)
- EFEMP2 (EGF-like fibulin extracellular matrix protein 2)
- AQP1 (aquaporin 1 (Colton blood group))
- LGALS1 (galectin 1)
- ABCA12 (ATP binding cassette subfamily A member 12)
- PTGFR (prostaglandin F receptor)
- HES4 (hes family bHLH transcription factor 4)
- TBX2 (T-box transcription factor 2)
- TREH (trehalase)
- HNF1B (HNF1 homeobox B)
- GRAP2 (GRB2 related adaptor protein 2)
- HES2 (hes family bHLH transcription factor 2)
- SIX2 (SIX homeobox 2)
- TALDO1 (transaldolase 1)
- FBLN5 (fibulin 5)
- NAGA (alpha-N-acetylgalactosaminidase)
- PKD1P6 (polycystin 1, transient receptor potential channel interacting pseudogene 6)
- CYP26A1 (cytochrome P450 family 26 subfamily A member 1)
- OR6B2 (olfactory receptor family 6 subfamily B member 2)
- PAX4 (paired box 4)
- GGT1 (gamma-glutamyltransferase 1)
- PPARGC1B (PPARG coactivator 1 beta)
- HOXD13 (homeobox D13)
- CXADR (CXADR cell adhesion molecule)
- PIDD1 (p53-induced death domain protein 1)
- F5 (coagulation factor V)
- ROCK2 (Rho associated coiled-coil containing protein kinase 2)
- BRD4 (bromodomain containing 4)
- PTGS1 (prostaglandin-endoperoxide synthase 1)
- KIF1B (kinesin family member 1B)
- NPHS1 (NPHS1 adhesion molecule, nephrin)
- GREM2 (gremlin 2, DAN family BMP antagonist)
- CA5B (carbonic anhydrase 5B)
- PKD1 (polycystin 1, transient receptor potential channel interacting)
- ATG16L1 (autophagy related 16 like 1)
- TBXA2R (thromboxane A2 receptor)
- PAX2 (paired box 2)
- PLA2G2A (phospholipase A2 group IIA)
- ACKR5 (atypical chemokine receptor 5)
- FBXL20 (F-box and leucine rich repeat protein 20)
- APEH (acylaminoacyl-peptide hydrolase)
- BTC (betacellulin)
- MMP8 (matrix metallopeptidase 8)
- ROCK1P1 (Rho associated coiled-coil containing protein kinase 1 pseudogene 1)
- PTGS2 (prostaglandin-endoperoxide synthase 2)
- BCS1L (BCS1 ubiquinol-cytochrome c reductase complex chaperone)
- ROCK1 (Rho associated coiled-coil containing protein kinase 1)
- PLA2G10 (phospholipase A2 group X)
- SLC17A5 (solute carrier family 17 member 5)
- VASP (vasodilator stimulated phosphoprotein)
- B2M (beta-2-microglobulin)
- LAX1 (lymphocyte transmembrane adaptor 1)
- GDNF (glial cell derived neurotrophic factor)
- STS (steroid sulfatase)
- PLA2G1B (phospholipase A2 group IB)
- HLA-DMA (major histocompatibility complex, class II, DM alpha)
- RET (ret proto-oncogene)
- SRC (SRC proto-oncogene, non-receptor tyrosine kinase)

Gene set: oligohydramnios
A placenta disease that is characterized by a deficiency of amniotic fluid sometimes resulting in an embryonic defect through adherence between embryo and amnion. (Human Disease Ontology, DOID_12215)
